Set: GOMF_HYDROLASE_ACTIVITY_ACTING_ON_ESTER_BONDS
Species: Mus musculus
Database: MSigDB 2026.2.Mm, GO molecular function
Description: hydrolase activity, acting on ester bonds
Exact source: GO:0016788

Members (700):
Dnase1l1, Pde6h, Inppl1, Pla2g10, Arsg, Lipo4, Acaa2, Mus81, Plch1, Pgp, Ptpn18, Pde7b, Galns, Aptx, Acy3, Tab1, Ppp1r12a, Rpp38, Rpe65, Gnas, Rnaseh1, Ache, Ilkap, Tdp2, Mtmr1,
Xrcc1, Ptprb, Ddhd2, Nceh1, Alppl2, Pde12, Plcl2, Ppp4c, Ppa2, Usb1, Proca1, Dusp5, Dclre1a, Ctdspl, Plcxd3, Ppa1, Mtmr14, Pip4p2, Pafah1b2, Phospho2, Dnase1l3, Exosc10, Acot10, Ces2f, Dnase1l2,
Cnot6, Ptpn14, Mtmr3, Ids, Cpped1, Nt5e, Pnliprp1, Toe1, Thnsl2, Sgms1, G6pc1, Ces4a, Dclre1c, Abhd10, Gm8978, Dusp19, Ctdsp2, Ces1b, Ercc1, Plcz1, Ppp1r3a, Plcb3, Acp4, Ces3b, Hmox1,
Nme5, Pdxp, Hdhd2, Mdp1, Rexo4, Adprs, Ces2b, Plpp2, Rpp21, Synj1, Pnpla2, Plcxd2, Cel, Synj2, Tigar, Abhd17a, Aadacl2fm2, Ficd, Acp1, Inpp5e, Desi2, Smpd1, Nme7, Inpp5b, Dusp3,
Pde3a, Mgll, Tpte, Dusp11, Ercc4, Pla2g2f, Rpap2, Olah, Ptprd, Car2, Exog, Htt, Xrn1, Pnpt1, Pald1, Ces2h, Pptc7, Pla1a, Ppef1, Nt5c3b, Inpp5a, Lipo3, Pgap6, Mblac2, Plaat5,
Dbr1, Lipo1, Nt5c2, Pnpla8, Gnb1, Mgme1, Nt5dc2, Ppp3cc, Pnpla5, Elac1, Inpp5k, Them4, AAdacl4fm3, Pde4b, Pnkd, Ptprk, Abhd11, Ces2a, Arsj, Dusp23, Plch2, 4931406C07Rik, Smpd4, Dis3l2, Iars2,
Oc90, Cdc25c, Bpnt2, Ptk2, Angel1, Nt5m, Pudp, Cdc14b, Ssu72, Ptpn23, Psph, Dusp18, Smpd3, Ces2c, Plppr1, Hagh, Cln5, Plpp6, Smpd5, Abhd12, Smpd2, Abcd1, Plcb4, Abhd15, Ptpmt1,
Bpnt1, Lpl, Ptrh1, Apex2, Ces1d, Abhd17c, Hddc2, Elac2, Pp2d1, Gdpd2, Gdpd1, Ccr1, Plcd1, Ccl5, Prorsd1, Phospho1, Dusp7, Lipi, Acp3, Lck, Plpp3, Apmap, Mrpl44, Mtmr6, Ppp1cc,
Acnat2, Ago3, Gdpd3, Aadacl2, Aspa, Endov, Pld2, Plbd1, Pnkp, Pde10a, Ovca2, Lipg, Plcb2, Ptp4a3, Ephx2, Dagla, Ppp1cb, Cdc14a, Pla2g5, Ptprm, Eya2, Inpp5f, Car1, Pld6, Ppm1n,
Ptpn4, Lpin1, Prorp, Plcd3, Pxylp1, Plppr5, Pde6g, Pde3b, Mpped2, Lipm, Aig1, Nit1, Epm2a, Plaat3, Lipe, Atp1a1, Pld3, Dnase2a, Acot11, Ces5a, Pde4a, Ces1c, Acp5, Ptpn5, Sacm1l,
Enoph1, Pnpla7, Abhd16b, Lipo2, Ppp1ca, Ptprj, Pla2g1b, Abhd16a, Gdpd5, Plbd2, Pan2, Gdpd4, Enpp7, Ublcp1, Pop5, Dusp22, Lipc, Samhd1, Rexo1, Xrcc4, Aars1, Pla2g2c, Enpp1, Styxl2, Pnldc1,
Ppp5c, Lypla2, Ptpru, Pde7a, Macrod2, Cdc25a, Pnpla6, Mrpl58, Pdp2, Hadha, Inpp5d, Ptprs, Fam135b, Rpp14, Dusp10, Xrn2, Sgpp2, Pfkfb2, Mre11a, Pdp1, Cnot2, Pop1, Gpld1, Pan3, Mppe1,
Helz2, Ubash3b, Arsk, Dusp6, Ppp3cb, Aadacl3, Dtd1, Pafah1b3, Lcat, Gm45837, Gpcpd1, Dusp29, Dna2, Lpin3, Ndst1, Ppp3r1, Pde1c, Fbp1, Etf1, Pde6a, Exo5, Acp6, Lipn, Rprl3, G6pc3,
Dnase1, Lhpp, Pld1, Enpp3, Pgap1, Rnaseh2a, Plppr3, Ddhd1, Zc3h12a, Nt5c3, Impa1, Acot2, Acot13, Fam135a, Gen1, Alpl, Ppm1b, Ppef2, Pon3, Rbbp8, Pnlip, Aldh2, Polrmt, Ctdnep1, Tars2,
Rprl2, Pde11a, Plaat1, Iars1, Dgat1, Ppp2r2a, Rida, Abhd13, Slx1b, Ptpn11, Acot8, Pip4p1, Cnp, Dusp13a, Dxo, Mtmr7, Nudt16, Ptp4a2, Rag1, Ces2e, Ces2g, Ptpa, Pfkfb4, Plcl1, Hddc3,
Arsa, Acot1, Pde4c, Inpp4b, Bche, Sulf2, Smpdl3a, Nudt12, Fen1, Fbp2, Gde1, Ptprt, Abhd2, Pnliprp2, Ripk1, Plpp5, Ppm1a, Macrod1, Ptpra, Dusp14, Ptpn22, Pde6b, Eya4, Sgpp1, Akp3,
Pgam5, Dusp16, Daglb, Timm50, Pten, Ptprf, Ppp3ca, Dusp21, Cnot1, Rad9a, Plcg1, Bphl, Pde5a, Ppp1r3d, Adprm, Eya1, Sec23ip, Ptpn9, Nanp, Plppr2, Pla2g4b, Nt5dc1, Ndst3, Mpped1, Apex1,
Angel2, Plcd4, Dicer1, Plpp7, Meiob, Fasn, Ces1h, Pla2g6, Dusp1, Dusp28, Rexo2, Pgap3, Pter, Pde4d, Adtrp, Plcxd1, Tatdn1, Isg20, Dtd2, Rmrp, Phlpp1, Dusp2, Plpp1, Sulf1, Smpdl3b,
Haghl, Vars1, Ptpre, Dusp13b, Trex2, Sts, Gnaq, Ces1g, Tns2, Parn, Aen, Ppm1l, Lipa, Cnot7, Ago2, Ppm1h, Dis3, Alpi, Ptpdc1, Polg, Ptprr, Mtm1, Ppp1r3c, H6pd, Plb1,
Tatdn3, Cdc25b, Ces1f, Prune1, Acot5, Ptpn1, Plpp4, Pde1b, Acat3, Aldh6a1, Pop4, Vars2, Phpt1, Ppp2r1a, Ctdspl2, Lipf, Ppp1r3e, Nt5c, Gns, Dnase2b, Drosha, Liph, Pnpla3, Tnfaip6, Ptprn2,
Cpt1c, Dusp12, Ptpn3, Acot4, Aoah, Armt1, Lipk, Aarsd1, Acot12, Dusp9, Supv3l1, Ldah, Rngtt, Dph7, Hnf4a, Isg20l2, Ptpro, Pole, Ppp2cb, Lpin2, Trex1, Acp2, Pla2g7, Snd1, Dusp8,
Pafah2, Pld4, Ppm1g, Eme1, Ppm1j, Ppm1e, Rpp25, Pon2, Lars2, Ptpn7, Eri1, Pla2g4e, Iah1, Inpp5j, Bivm, Pde8a, Desi1, Ces1e, Cnot8, Nt5dc3, Pgls, Dclre1b, Mtmr2, Clybl, Rad51c,
Pde6c, Hibch, Ppm1d, Trir, Nt5c1b, Exd2, Acsbg2, Ssh3, Ptrhd1, Ssh2, Dusp15, Napepld, Ptbp1, Ppm1f, Ppt2, Aadac, Ptprz1, Aste1, Sgms2, Rgn, Rpph1, Pla2g4f, Nt5c1a, Plcg2, Ercc5,
Car3, Lars1, Pfkfb3, Pla2g4d, Ces1a, Pde9a, Dcp2, Pold1, Abcd2, Cdkn3, Ppp6c, Acot9, Setmar, Abhd3, Aars2, Ptpn21, Ssh1, Nudt16l2, Cpsf3, Plcb1, Fig4, Enpp2, Pla2g4c, Abhd4, Rad50,
Ppt1, Ptpn6, Ppp2r3d, Pop7, Pon1, Abhd8, Inpp4a, Arsb, Rpp40, Ptprg, Plce1, Ptpn2, Dusp26, Ptprq, Mtmr4, Abhd12b, Ndst2, Wrn, Xrcc3, Baat, Pla2g2d, Sgsh, Nme8, Abhd6, Ocrl,
Minpp1, Ppp1r3b, Ptrh2, Pla2g12a, Prdx6, Prdx6b, Aplf, Lyplal1, Enpp6, Pla2g4a, Ces3a, Tdp1, Nme1, Pde6d, Ptpn13, Pla2g2e, Eri3, Nynrin, Tulp2, Notum, Acot3, Fan1, Pla2g3, Pank4, Acp7,
Myg1, Noct, Ptpn12, Plppr4, Ptp4a1, Ccr1l1, Dis3l, Pitpnm3, Pde8b, Eri2, Phlpp2, Acot6, Esd, Faah, Bckdk, Dusp4, Ppm1m, Abcd3, Pla2g15, Rpp30, Gna11, Cnot6l, Ephx1, Lypla1, Acnat1,
Arsi, Ptprh, Abhd17b, Them5, Tatdn2, Ptprc, Siae, G6pc2, Exo1, Inpp1, Ppme1, Acot7, Ctdp1, Ctdsp1, Eya3, Pde1a, Ppm1k, Ppp2ca, Aspg, Impa2, Rexo5, Pla2g12b, Abhd5, Pfkfb1, Oard1
